Transcription factor: NKX2-2 (NK2 homeobox 2) (part 3 of 3)
Species: Homo sapiens
Database: TFLink, small- and large-scale evidence

Targets, continued:
KDM4D, MYBBP1A, LRPPRC, GREM2, RPS23, NUB1, ATG4D, RAB13, CCT2, PIN1, ARMC2, CMYA5, NDUFS4, ZNF426, BTK, GAD1, PCNX3, GDA, SLFN5, MARCHF5, B3GALT5, RLF, PGPEP1, TBC1D17, CALHM2,
FAM204A, GOLGA7, NEK4, ZNF598, TXNRD2, PBX3, HNRNPF, PGM2L1, DDB1, CYB5D2, SAXO4, NRG2, NDUFS8, SORL1, NSA2, TK2, HSPBP1, DECR1, DYNLL1, C3orf86P, ERMAP, ARF6, PTPN4, PUS3, UTP25,
GNA14, RPL36A-HNRNPH2, ACAT1, CYP4B1, NVL, CLOCK, XAB2, GAP43, TBC1D4, CCDC7, PSEN1, TXNDC11, WHRN, ABHD10, SCGB1D2, PLA2G2C, CDCA2, SLC35E4, TPM1, RACK1, TATDN1, SEPTIN6, DDX49, EMC10, C11orf96,
TRA2B, ZNF83, WDSUB1, SLC30A6, CHKB-CPT1B, GAPT, PCDHGC3, MAG, UBA7, IER2, NAP1L1, PRR34, SPPL3, CYP4V2, TTC27, KDM2A, MRPL46, GNA12, SNUPN, PDE1A, ZNF141, IL6R, GIPC1, DPCD, DKFZp434P228,
TMEM231, PTER, TAF15, MIB2, TMEM219, GCLC, IQCH, EBPL, PIP5KL1, MRPS17, CDCA8, SPAG1, ZBTB24, SDHAF2, UBQLN1, POLA2, KIAA2013, NAPB, ZSCAN29, HAUS8, GDF11, ACAA1, ITGB8, REG4, ADGRG1,
DLEU1, ATG3, PRKAR2A, HIVEP2, SLC27A5, E2F4, STK32A, MIEF1, FBXW8, PCDH1, NDST4, MYOF, QSOX2, H2AC21, GUCY1A2, HASPIN, AACS, PTPMT1, SLC4A7, SART3, B3GNT9, SPMIP8, CEP44, RIC8A, GNPAT,
LAMC2, IER3IP1, WRNIP1, NEMP1, SEC23IP, GABRA5, MOCS3, CCDC93, C15orf40, CMTM4, TLCD4, NEIL2, PGBD4, OBSL1, MAP3K9, R3HDM2, CYLD, DNAJB5, DSG1, ZNF365, LMF2, ZNF428, KLHL6, TMED7, RPS15A,
SYDE2, SMIM36, RBM45, FAM241B, ZCCHC17, CDH22, RAB9A, CEP68, LHCGR, MAP6D1, ORC6, DSN1, MAP2K7, TNNC1, VNN2, NOL9, ELMOD2, GRB7, LOXHD1, PDSS1, IL7, ZFAND1, GTF2A1, MYPOP, ZNF433,
SMIM2, MSRB1, LRRC42, SULF2, KIF9, MOSPD2, RPS6KL1, ACOXL, DEUP1, DBR1, SEC14L1, FNBP4, SIDT1, CNKSR1, ZSWIM7, NIPSNAP2, LRRC25, TENT4B, PIP4P2, C19orf12, HELQ, SORBS1, B4GALNT3, NFRKB, CDKL3,
KHDRBS1, KIAA0319, ZFR, HRNR, CHMP2A, KCTD12, SLC25A46, ZBTB20, DIPK1B, DYNLT3, CCL27, TOX3, TDO2, ATE1, NEUROD1, LRRC8D, SARS2, RPS19BP1, UMPS, UPP2, UPK3A, DHRS13, DCLRE1A, DIAPH2, COG7,
RNF168, VPS4A, RHPN1, SYT6, FICD, MAPK8, HIGD1A, LIPT1, LIPG, TMED9, ELOB, SNX3, STK33, CASP6, LYRM1, MTHFD1L, NET1, SEMA6A, PEX3, TMEM127, KICS2, RIT1, PALS1, RIC8B, B9D2,
PCMTD1, CCDC125, GLB1L, JPT2, TRAJ52, CIMIP6, EIF3H, LEMD1, TTC14, RARS1, ARPC5L, CEP70, FKBP8, EIF2S3, FTO, ZNF385A, CUL9, BSG, REXO1, TNFAIP3, EIF2B2, CCDC8, UCHL3, ACSL1, ZNF394,
H2AZ1, KITLG, TFAM, SREK1, ZBTB39, SIPA1, ZNF321P, GGT1, EHF, CD46, GIT2, OSBPL6, ITK, APOO, ADPRM, CHM, STARD9, DNMT1, USHBP1, RD3L, STXBP5L, THSD8, TBX6, ELP4, LPAR4,
UACA, ZNF829, SDE2, SEC22C, EPHA8, GOLGA4, CEP63, ABCC12, HSD17B6, SMIM15, GNL2, UBAC2, OGT, HPS1, FAM185A, DIDO1, TPM2, SUCLA2, ARAF, FAM163A, ECT2L, LMO7, GRIN3A, LINC02898, CRYL1,
TMEM186, GANC, CBX4, SRCAP, ADGRL1, PHF14, KCNJ8, PCF11, MACROD2, PLEKHA1, RAB5A, AP4M1, ERF, MED30, NUP85, CNTFR, DCAF17, FUNDC1, ZHX1-C8orf76, PITPNM1, WIPF2, RHBDD3, TCOF1, CDK16, EXD1,
FGFR4, COPB1, SYNGR1, PFN4, HPSE, BPNT2, THAP12, STX8, HSPA8, ZIM2, LNPK, NUP107, MAN2C1, GTF3C6, HRH2, PLAC8, MTAP, SUPT16H, LRATD2, MAPK3, MIEN1, FAM120AOS, GTF2I, RCN2, TRAM1L1,
B4GALT3, SLC25A33, POP7, FGF5, SPG11, CCDC89, CENPK, GNPTAB, MKRN1, SSRP1, CLCN6, LACTB2, UST, ESPL1, USP33, HDAC3, SRXN1, SOX12, PGD, SMNDC1, BRAF, CHCHD7, TMEM87B, VPS25, MASTL,
DTYMK, GALT, AIRIM, ABLIM1, AQP6, GCFC2, DCAF4, MRPL54, RAB33B, TMEM39A, GMPR, WDR77, GALNT15, TMTC3, SPCS3, SNURF, PRKCQ, RGS7BP, RSU1, MOB3C, ZNF221, GBP3, LRRC27, HMGCLL1, NHLRC3,
ALKBH8, LSM4, NUDT19, PTCH2, CLNS1A, USP53, MYLK, ACYP1, TMEM106B, WIPF1, CBR4, PI4K2A, FUCA1, RPL23, CEP76, ENO4, CRMP1, TOR1B, TSPAN19, EOLA2, MAPRE3, HP1BP3, GPN3, TOMM22, LYRM4,
E2F5, PDCD2, FMN2, CHTF8, ITGA1, COG4, RALA, MTMR14, SHC1, PHKA1, DPF1, APEX2, ADRM1, NDUFAF4, STMN1, PLD6, KHDC4, HIBCH, EIF4G3, KLHL35, ATXN7L1, ANKS1A, PTCD1, UXS1, NME9,
RPP14, MCMDC2, PHGDH, RAI2, ZNF91, CCDC122, RPAP2, LETM1, AGTRAP, KCTD14, CDIPT, CLN6, EIF2B5, BACH2, AGR2, IQGAP1, ZNF511-PRAP1, EP300, MRPL50, LASP1, BPIFC, CCNK, ZNF322, AARS1, BUB1,
DNM1L, SCGB2A1, FIP1L1, NR1D2, TCEAL9, SUGP1, ATL2, RRP36, BCL10, LPAR1, NPS, VPS37D, DHX29, GEMIN2, RPS6KC1, VIM, MGMT, ANKLE2, PDF, ERBB2, KPNA4, CORO1A, SDCBP, PARP11, VSIR,
ZNF704, CRYZ, ZKSCAN4, PIGV, LRRN3, PPIB, FAM47E, SLC8A3, AKAP7, RCBTB2, TTC38, C21orf91, TUBA1A, KMT2E, B9D1, CHD8, MAP3K7, NUP210L, NME6, DBF4, PRELID2, GRK3, WASF1, NUDCD1, CXCL11,
TMPRSS6, CCDC3, RPGRIP1L, EVL, TMT1B, PIAS3, TLE2, CDC5L, EXOC3L1, ANLN, MED20, ANAPC10, EIF2AK1, ACTR3, DMWD, BCAS2, RPL24, THUMPD2, SDHAF4, ZBTB8B, PRKCH, MZF1, OTULINL, SH3RF3, ZNF655,
DCP2, SLC35F4, ZNF165, CRIP1, GOLGA2, OXNAD1, NDUFB6, TJAP1, SEC61B, TRUB2, ENDOD1, RNF111, ZNF254, ZC3HAV1L, RBM41, ARL2-SNX15, EXOSC10, TERF2IP, HRH1, LRRC59, TMEM62, CENPU, CTXN2, BACE2, LRP1,
SPIRE1, SBDS, RPAIN, EFCAB12, FBXW2, FAM162A, WDR11, COL19A1, RPL36AL, BLTP2, CGN, PET117, UTP3, SYCP2, IFIH1, CELF4, HEXD, TTC6, MS4A8, EFR3A, ASB5, EPM2A, NTMT1, PILRA, NMB,
RBM39, CD276, QNG1, MDN1, PVR, GXYLT2, SAFB2, CCNH, PRKAA2, FAM227A, VPS72, BCL9, PLBD2, CHERP, ARL6IP1, YTHDF1, TOMM20L, COPZ1, SLC43A1, RAD54B, CIP2A, MTUS2, ZNF524, SMIM10L2A, COA7,
PNPLA7, TTLL4, ESCO1, PBK, RBP5, CBX3, REM2, SPTLC2, DMAC2, PRR3, MEAF6, CHN1, ISX, CIC, PAN2, MRPL39, IRF2, COG2, PSMC5, ZNF205, RAB6A, DDX6, RPS25, B3GAT1, SIKE1,
SLC41A2, AVL9, URGCP, FAM107A, RFESD, PRSS50, PABPC1, C5orf47, SERPINB8, ZNF300, EP400, ENO1, CHFR, RAB36, SGCE, TM9SF4, UBE2O, ELOF1, STK40, TULP4, YWHAH, PPP2R1B, IAPP, LRRC28, DGCR6L,
LSM6, EIF1B, ATXN2, FAM124A, NDUFA11, SLC25A3, CEBPE, ELN, MYOM3, SH3GL2, PPRC1, IVD, NDUFC2-KCTD14, DPP8, DIXDC1, CDH1, INCA1, ODAPH, ALOXE3, HCN1, CLCN7, PAFAH2, MCF2L, ADK, H1-2,
LYRM2, WDR44, ZC3HC1, TMEM223, NAB2, HFM1, NPDC1, MTMR3, EMC6, SLC7A11, CFAP184, RNF212B, TUFM, DOP1A, ZC3H12D, DNALI1, ZBTB37, MAP3K12, NUP43, TTLL13, RNF146, XRCC4, ZW10, SLC25A44, PCSK5,
ZNF233, LYPLAL1, UTP14A, SNRPE, HAUS5, ANKRD26, HAUS6, FABP4, MRPS14, PLA1A, MAPK14, TM9SF1, TMEM222, UBE2A, BCKDHB, GSAP, CCR8, DBT, MED22, RAB40B, SNX15, GALNT1, SNRNP70, ZFHX2, UBA3,
E2F3, ASIC3, PPID, EPS15L1, PTAR1, CYB5B, SIRT4, PTPN3, SAMTOR, COX5A, ZNF608, ZNF761, PTRHD1, RBIS, BRAP, CBR1, SMAP1, PLSCR1, ANKMY2, KIF18B, CCT8, C14orf119, GLT8D1, SESN3, ZCCHC18,
EDF1, PIGC, EPOR, CADM2, HOXA10, EXOSC5, HCN2, CFAP65, RAB11FIP2, CTTNBP2, ATP5MF, ZBTB41, CHPT1, GAS2, RBM17, ZNF699, PDE3A, TAF1C, BUB1B, KLHL9, KIF3C, CCND1, AKAP3, UTP23, FOXRED2,
KBTBD6, RBL1, METTL24, APPL2, ENDOV, PHB2, PRDM16, TNK1, TBC1D30, BRSK2, TTC7A, HECTD1, PSMD4, PRR29, GUCY1A1, TMEM87A, LRP4, PLCD3, HAGH, PAIP2B, MRS2, SF3B3, SLC2A8, HSPE1-MOB4, TAS1R3,
SAMD11, RBBP9, USP45, CCT7, AK2, KLF8, NCEH1, SUMF2, ENOX1, PANX1, KMT2A, PRR15, ZNF37A, FAM50B, DTWD1, PLEKHA6, MRPL15, ERLN, RNF13, PRR7, SNAPC4, GTF2H4, MBD1, BBS7, VEGFA,
ULK1, MMP24OS, TIMM44, CTXND1, SHPK, POLE3, FREY1, SERAC1, MID1, MED23, UROD, TLE6, ZNF488, BAIAP3, USP18, UBE2E1, EHBP1L1, ATP6V0B, PPP4C, IARS1, ATG4C, SAP30, EIF4E1B, OAT, EDEM2,
CADPS, ACOT13, ZSCAN21, POFUT1, CA8, PPP2R5E, ARID5A, COMMD3, DHDH, GLMN, CPEB4, C11orf65, SPRING, RGL1, IDH3G, SUSD1, INF2, CUL5, TMEFF1, DYNC2H1, FRRS1L, TNFSF13, NOA1, FAM177B, ZNF808,
GPR6, TRIM67, TRIM38, ZNF580, TMEM126A, RUVBL2, SH3GL1, VDAC1, MT2A, MTURN, ATRN, RAVER2, KCNJ5-AS1, EEF2K, POLR2K, NOL10, FPGS, ORAI3, ZNF670, SCN1B, AGAP1, WDR6, ASF1B, NTNG2, LSM8,
SZRD1, LARS2, RSAD1, SETDB1, WDHD1, CLCA1, GSTM2, MRPS6, HIGD2A, FAXC, PIGBOS1, FBXO27, HSPH1, RDH11, C4orf51, OSTF1, NRCAM, NME1, XRCC6, WDFY1, GPRASP1, H2BC5, PRTFDC1, C19orf73, PRMT2,
MTERF1, CDC23, UBFD1, NXPE3, ACSM5, ZDHHC23, CTC1, PCNA, CASC3, COPE, ARL2BP, DRAP1, L3HYPDH, CPT2, ARHGAP19, PTN, CCDC177, TSNAX-DISC1, SDR16C5, IBA57, DYNC1LI2, SULT4A1, EVC2, MEGF8, TXNL4A,
DAAM1, CMPK1, CCNJ, ZNF431, ZNF548, NEK3, GNG7, STARD5, KIAA0753, BBS1, CYP2U1, CNTLN, TBC1D8, SDF2L1, DOK2, ZNF160, HDDC3, OCEL1, P4HA3, CABLES2, HSD11B1L, SIPA1L1, RPP40, PPCDC, TRIM62,
ATG5, ZMYND12, PEX14, CCDC88A, TRIM37, DRC10, TUBD1, NPHS1, RFX4, FASTKD3, TSPAN10, MICOS13, PPM1J, GLRA3, MAGED1, MYO9B, NTS, GRIP1, MBD5, RAB19, PPP1R15B, BEX4, CHD9, KCNJ6, MRPS34,
CDCA5, CMSS1, PDLIM7, ITFG2, NAP1L2, PDE7A, ANKRD55, ZNF138, PSMD3, UCHL5, RSBN1, MBIP, MELK, POLR3B, RCOR1, PCNX4, SKA3, SMIM32, TTF2, AVPR1A, ATP2B4, ZMYND11, RPS4X, SLC29A1, RBM25,
ABCC10, RCOR2, CD81, NUDC, DCAF7, ZNF33B, TXN2, TMEM135, TRMT6, DENND10, KIFC2, TBC1D7, ABCD1, ICE2, ADGRB3, PPP5C, MAN1A1, POLR3F, PATL1, PKNOX2, ATMIN, NEK9, CDK2AP2, SLC25A43, YIF1A,
CATSPER4, COX7C, ELOVL7, TUBG2, ROR1, TICRR, ATG4A, CTNNA1, MRPL13, SZT2, PLPP5, NEMF, ENGASE, TACC3, TMEM11, VPS36, CAB39L, KRT80, ZBTB43, GPT, PSAT1, USE1, PGLS, CRY2, CRIPAK,
RIMOC1, PRDM10, SLC66A1, RNF125, DAZAP1, ZCCHC4, STIM2, MAP2K1, ACKR1, CTDNEP1, PDP1, ABCD3, SEZ6, MTX3, PAX6, GK, STYXL1, GEMIN8, SVOP, SPAG6, SEMA3C, SUOX, UAP1, POLR3GL, KBTBD7,
PERP, METTL14, RACGAP1, BORCS5, TMEM53, ODAD1, PEAK1, TAF1B, ADD1, TSPYL2, ARL6IP6, SOCS4, HSPG2, OGFOD3, IQCM, ECH1, TBX3, KRR1, OR6J1, CCDC18, NKAIN4, CATSPERT, TSTD1, C2orf92, STAT2,
CACFD1, HOMER3, ATOSB, PKN3, SYP, ZNF75D, ZNF823, FIGNL1, RALGAPA1, PNPO, HAT1, BEX2, VDAC3, TRIM11, TEX22, ZRANB2, BTBD1, PPP2CA, CCDC83, DENND2A, RSF1, UBE3D, TIPE2, GATM, TLR1,
TNS2, FHIP1A, PRMT2IP, ARMC3, ZNF121, THOC2, PA2G4, BAP1, FLAD1, ENOSF1, PTPA, PIM3, AASDH, COL6A1, PLIN3, ATP13A2, RGR, PIP4P1, NPW, KIAA1586, PANO1, KLHDC3, PDE1B, ZNF329, MALT1,
OSCP1, RSRC2, MIMS1, SETX, KY, KRABD2, PSENEN, CUL2, PPM1D, PPAT, MRPL30, TRMT13, RPE, MAPK8IP1, ZNF414, FSBP, KAT7, PER3, TBX10, ZNF214, PSMB4, ROBO1, RPS24, CYP39A1, KRTDAP,
SASS6, MADCAM1, GOLGA7B, ERLIN2, TMEM266, COPA, IFT25, DNAJC30, ADH5, STARD3, YIPF7, PLCXD2, GNAI1, TMED4, SAMD12, NHS, SLC25A39, TRAF4, CABLES1, ZNF799, RAD54L, LYPD6B, ASAP1, UBR2, PPP2R3A,
CELF6, DET1, DOP1B, AHNAK2, CBLN3, MLEC, SPIN2A, ZNF282, CHCHD3, TRIM68, OTUD4, CHRM3, TRAPPC13, SORT1, TBCE, CTU2, KANSL1L, UBE4B, SELENOF, MON1A, HSD17B10, ARL5A, C12orf57, LSM2, RTN3,
SGPL1, MMGT1, ACVR2A, DLAT, APOOL, PEPD, NCBP2AS2, NOX3, RGS9, ALG9, CYB5R5, SHC3, TMEM106A, ZBED8L, SPMAP2L, GLG1, ACP6, SAT1, DDX50, SOST, RPL30, CARD19, ACBD3, HSP90B1, CORO2B,
TRAPPC11, SAMHD1, TMOD3, ADORA1, LRRC70, GLB1, FMNL3, LCMT1, SETMAR, ECHDC2, CCDC88C, VPS50, ZNF527, MRPL52, ID4, CDK8, BOK, CTDSP2, NDUFV2, IGSF23, HADHB, PPP3CB, PLEKHH3, SIRT6, ANKRD42,
CASK, BNIP2, UCK1, SSTR3, KIAA0586, CHCT1, SGCB, ZNF506, SRPRA, G2E3, DNAAF8, NDUFS7, PAX4, CDC6, AFTPH, FAM193B, LMOD1, C2CD2L, TOMM70, TMEM267, MX2, AASS, HERPUD1, C5orf63, BSDC1,
MUS81, ATP5MF-PTCD1, ABI2, DDX47, TAF10, NLK, FBXL14, VMAC, ITPA, CTR9, FAM53A, MAGEF1, LDB2, MTOR, ARHGAP10, ZNF473, SIL1, CYSLTR2, NKRF, ZNF487, MSL1, IDNK, ADIPOR1, KCNMB2, MMUT,
WDR7, ARHGEF40, DUSP10, ZNF26, TMEM234, ST3GAL6, TYW1B, ADNP2, STAT6, POLN, SUCO, CA13, TXLNA, ST6GALNAC1, PGBD5, LMBR1L, TTC4, CDC27, BTNL8, LAMTOR4, NAA80, AAGAB, PPIL1, CCDC180, SKA2,
PHC1, LCA5L, ZC3H10, DNAAF11, GCDH, MIGA2, NKD1, GINS4, TRNAU1AP, GPR148, RPGR, RBM5, GOLPH3, ENPP3, ITGA10, NFE2L2, FAM43A, NATD1, ZBTB8A, CLIC2, PPP1R21, TTC23, ZNF605, ARL6IP5, YWHAB,
DIABLO, KIF21B, EIF3K, PCLO, MSH2, CTNNBL1, CCDC71L, FOSL2, HDGF, TSHZ2, MTRES1, RPS12, THOC6, LIN7C, LRRC9, ESPN, BTN3A1, RRAS, PARP2, CLIC6, METTL13, FBXO41, SDR39U1, IFT81, ATG12,
LYRM9, ARL8B, NABP1, IAH1, WDR54, BUD13, ORC3, TRAJ22, TOR1A, PERCC1, QTMAN, CTSS, ASXL2, S100A11, ZNF845, DIO1, WARS2, ABCB7, AURKA, ZNF219, RORC, MAK, RNF19B, FZD3, RCAN2,
TBC1D32, EFNA5, RARB, RBBP4, ITGB6, CEP43, FDX1, MICU3, NALCN, NOAZFP, BOD1, USP51, TTC24, ENPP2, ZNF503, GTPBP4, FBXO36, TOP2A, CATSPERE, NBPF1, LSG1, NIFK, RAB29, APBB1, MTBP,
FUT2, C11orf71, PREPL, SLCO4C1, PIK3R1, GOLM1, SARS1, FARS2, FIBCD1, TLR5, SMARCE1, B3GAT3, HAVCR1, ZNF230, EPB41, SSH3, OS9, ARL9, GIMAP8, INTS7, TMIE, PPIL3, SPACA6, ZNF830, NLRC5,
FYN, EIF3M, JTB, PAIP2, DPAGT1, TTC33, NUTM1, NAGLU, RAB25, TEKT2, TCF3, ZNF284, PPME1, CASP8, SYBU, MAP9, COPS3, PRR12, GTF2E2, SUMO1, CTSA, ZCCHC8, GMFB, ACAD8, TCP11L2,
UBE2N, CLIP1, CMC1, CASZ1, PPM1E, MTRFR, TMEM161A, CEP152, TPR, IDH3B, SOWAHC, SYNPO, DDX21, TUBA4B, METTL2B, SLC38A12, ANKRD13D, CYB5D1, PTDSS2, ZNF644, WDR62, PLPPR2, SPPL2A, ARL4A, EML4,
SCN4B, PELP1, IFIT5, DNAI7, NEDD8-MDP1, CCL2, MAF, LAMP1, DDI2, RASSF6, GTPBP1, DNAAF1, TMEM14C, DCAF10, STAM2, SEPTIN11, MACC1, RANBP3, PRKRIP1, REEP6, SIX2, PXT1, VWA5A, CREBBP, FLCN,
RWDD2B, KCNK3, TECR, PARP9, SLC11A2, OR4F15, ZNF526, NUDCD2, ZNF304, SBNO1, AARS2, GET3, CERT1, PGK1, NIBAN2, TMX2, NLE1, EFHD2, INPP5F, GINS1, PLEKHO2, AMOT, PUS1, ZMYM2, ATP6V0D1,
CTDSPL, PEX11A, REN, ARHGEF9, ITPR1, BTN2A2, USP5, FLRT2, ELOVL3, TEKT1, MCM9, HMG20B, C19orf25, AREL1, CCNC, TMEM134, RPS16, ZNF419, MRPS23, TMEM156, TCTN3, MAP3K10, ARRDC2, MZT2B, LMO4,
ABCB10, IFT70B, TMEM108, ZFPL1, SPOCK1, MED13L, SPC24, FCHSD2, GIGYF2, RAD51C, TXNL1, SMIM12, SNRNP25, TTLL7, CCDC186, ODR4, CAT, SHISA4, SLC31A2, FAM169A, TWSG1, PLEKHA3, NUP214, SHROOM3, ZNF557,
CDKN2C, HEBP1, TOMM20, ZDHHC3, NACAD, TRAPPC12, ARL14EP, BRD3OS, KCNK16, FKBP1A, THTPA, TRIM7, NUDT16L1, MOB2, ALAD, DBF4B, RALBP1, LSM10, KLB, LRRC1, NKX2-2, PRELID1, VTI1B, SLC35F3, TSEN15,
BTD, PLEKHF2, RERGL, CAMSAP2, EPS8, ART4, SDF2, NCOA1, MYRIP, LAMB3, DNAJC14, UFSP2, ABAT, ANKRD9, CDC20, B4GALT4, NCKAP5L, IDE, CD58, BTF3L4, WWP1, TTLL10, SUSD6, GPATCH3, ZZZ3,
TRMT10A, CFAP70, TCEAL3, CPNE2, LURAP1L, MKI67, SERPINI1, GRK6, ZNF891, ZFAND3, BLNK, AGPAT2, ZSCAN25, DOCK11, PTK7, ISG20L2, PANK1, PRADC1, RITA1, PRSS46P, SLC30A4, RAD21, CLDN9, DEPDC1, PBDC1,
BUD31, ZNHIT1, ZNF347, CHRM5, WDR33, ABHD13, DENND6A, TENT2, CARM1, SCO2, DDX60, PLXNB2, BARD1, FUZ, RMDN1, DDX18, PTGR2, CENPQ, TENT5C, COL16A1, CISD2, PPFIBP2, SENP3-EIF4A1, TSC22D1, RNASE4,
ALDOC, NIPBL, SERPIND1, PIGS, PCDH8, TELO2, STAP2, SLC25A30, ZNF581, SPICE1, PPIL4, ACTR3B, PRKAR2B, SOS1, BEX5, CARS2, HNRNPA0, KCNH4, TRIM8, QPCTL, FANCG, FMO5, ABLIM2, TTC9B, C1QTNF6,
TRIM46, ETV6, GSTM4, RND3, LETM2, ZMAT1, KCTD16, C18orf54, PAK1IP1, NCDN, INO80, CHD1L, TSPAN17, PIP5K1A, DSP, ZNF785, HDAC8, ANTXR1, CPS1, TMC3, PRR18, PPP4R2, TIMMDC1, SHISA5, RPL21,
RAB42, ANG, CYP1B1, SKAP2, C7orf33, DPH7, ARL2, ALK, CRIPTO, ISLR2, LRP3, PRKCI, ZNF331, RSPH6A, CHAMP1, AP4E1, LIPH, CENPF, SNX2, MTERF3, CCDC50, GPN2, SMARCC1, HSD17B2, SGSM3,
TIGD2, SNRNP48, MYOM1, C2orf42, LTAP1, TMEM168, PLA2G12B, C14orf132, IL10RA, PSMA5, CWF19L2, STAU1, ELAVL3, CCNB1IP1, DHRS3, LGALS3BP, TOE1, NPRL2, ADCY6, GADD45GIP1, TMEM35A, MFF, HYDIN, CHURC1, CYB561D1,
PAK4, FEM1B, CHD2, RBCK1, UPP1, ZNF529, FMNL2, NAP1L6P, CD72, TCHHL1, ALDH16A1, DDX25, MFAP3, ARPC4-TTLL3, GEM, EDC4, NFYC, TEC, HDAC10, MBD2, ESF1, CIMIP5, DUSP22, DEPTOR, C3orf36,
TBX21, OXSR1, FST, OIP5, MCAM, WASF2, RFX8, LTO1, MINPP1, FAIM2, ZNF517, TOB1, PJVK, GDF15, FBXL19, TUBGCP3, TTC22, MRPL48, GATD1, GIN1, ILF2, ELFN2, MTRF1L, TMEM181, SRSF4,
HSPA13, BCHE, HDGFL3, KCNE2, TMEM60, RAN, PLEKHM3, UBE2V1, UBAC1, PBLD, BAIAP2L2, IFNGR1, HJV, SLC2A1, PCDH17, CASP12, AIG1, ZNF484, MAPKAPK5, DEPP1, PLBD1, YBX2, PDHA1, TBC1D2, FUT9,
DCAF8, SLC25A25, MAPK1IP1L, CNTN4, WBP2, VAV3, POLD3, BBX, SOWAHB, SPINK5, RBMS2, RPS10, ECHDC1, SENP5, BCCIP, VPS35L, GOLGA8B, FAM151B, HVCN1, SLC2A2, FAM237A, THBS1, TTC31, EIF3E, INTU,
PHETA1, SYT4, EZH2, SPTLC1, UGCG, VRTN, KIRREL2, CSAD, LYRM7, LRRC2, AR, MISP, HACL2, FAM218A, KCNRG, TRIB1, ZNF665, XPO6, DNASE2, DORIP1, FAM111B, IRX5, PRIM2, VSIG8, NSG2,
RAB8A, DNAJB7, OTUD1, SERTAD4, SMG7, SLC2A4RG, AMACR, APIP, ATXN1L, LOC645967, REPIN1, GRHPR, DHX58, EBF2, CGGBP1, UNC13D, PROSER1, RASGRF2, TSPAN4, ESR2, ATP6AP2, CPVL, IRGQ, GRM1, CACNG2,
CPPED1, ZC3HAV1, BTBD8, CISH, DNAL1, PIK3C2A, CCDC102B, NAF1, CADM1, TBKBP1, DSC2, PCYOX1, FAM168B, CCP110, GARIN5A, YEATS4, CARF, PIP4K2C, NUMBL, KMO, PGAP1, SPTBN2, ZFP30, ATP11B, EIF3I,
ANKRD40, DNAH9, FRA10AC1, ADSS1, INPP1, PTK6, RORB, TBCC, DNAJB6, GOT1, SLC19A3, PDS5B, ZNF454, PSMD1, DPYSL3, KYAT3, LRIF1, FGF9, SLC2A13, PARS2, KBTBD4, BTN3A3, WAPL, TANGO6, CHMP1B,
TMEM190, KLHDC2, OTUD7B, N4BP2L2, SYK, ECI2, FRK, PHKA2, ZNF490, ITGAV, DTD1, CCS, TAF7, TMEM258, ZNF653, RASGRF1, FDX2, DERL2, LRRC8A, HYI, MED14, CCNL2, EHD3, GABPB1, ARMH4,
KLF15, RAD23B, GCNT3, TRAK1, PDXP, PF4V1, OXLD1, PRLR, ATG101, ARL14, ZNF207, MICU1, DZIP1, ZNF346, MED28, PRDX3, TRAJ14, PPP2R5A, DLD, COL5A1, IARS2, NKAIN2, COX6B1, PLCB3, JADE1,
TMEM232, MIS18A, KCNK1, MRPL41, CFAP161, GDPD1, RBBP5, FHIP1B, LGR5, DBNL, FMO4, MRPL22, MARS2, CDC26, SETD2, FBXO38, ATP2C1, RUNX1T1, SOX9, CLTCL1, LRRTM2, BMP2K, EFNB1, TK1, SEMA6C,
VCPKMT, DSCC1, POLR1D, SLC26A7, STARD6, SSR2, COL13A1, TMEM184B, S100A1, PSTPIP2, LEMD3, RAP2C, THSD7B, SMAP2, MED1, USP35, SYCE3, PRIMPOL, UCKL1, ZFAND6, GART, PNPLA4, TRMT2A, WDR49, MMADHC,
RNPS1, LSM1, CCDC198, SRGAP1, MVD, KMT2B, NGLY1, OST4, ZHX3, LCE1A, ZNF418, SLC22A15, TAF1D, MAN1C1, AMHR2, FYRD1, ERH, KANSL2, BIRC2, PRRT1B, IL4I1, DNLZ, SLC25A1, RTKN, PCDHAC2,
TPRKB, SNX32, TRMO, IFRD2, C4orf46, HTD2, CFAP210, SACS, PPFIA3, SDR42E1, LYSMD4, CEP192, RASSF4, CDC123, GRIK4, DVL3, POGK, PRKCZ, SNX10, PHLDB1, ERCC1, SCAMP4, ANXA5, DHX33, MYL6B,
CCDC22, CRAMP1, COMMD10, NDUFB7, CSNK1G3, LPIN2, AP5M1, TNK2, PCP4, ATP6V1E2, ARMCX4, DIS3, WBP11, UBLCP1, CLGN, SNX18, XXYLT1, CPSF4, DKK4, FSTL5, CIMIP2B, MEF2C, PM20D1, SRP19, C11orf97,
ZNF510, TSHZ3, VWA5B1, LDLRAD4, THBD, FDPS, SAMSN1, UQCC2, ATP5PO, APOBEC3B, MTMR12, MRPS9, CSNK2A1, ZNF43, MTREX, TALDO1, RBBP7, CARMIL1, CARHSP1, SMARCA1, PIGG, GAD2, ANKRD24, DCBLD1, AP3B2,
CENPBD1P, RUNDC1, EPB41L5, EPC1, CXCL2, ZNF615, GMNN, DAP, CD274, RAB39B, GPR160, UBXN11, ZNF425, TEX14, C8G, ZNF585B, PDE4A, ATP5ME, ADIRF, ANAPC4, FYCO1, ZNF646, SNIP1, MT1X, NFS1,
GPR19, ZNF354B, MRRF, TSR1, CASP3, MYEF2, RPL37, ZNF714, GRPR, CORO2A, IKBKE, PPP2R3C, UPF1, SNX19, IFT46, USO1, ZNF724, IQGAP3, SPP1, DDX54, NUDT12, ZNF486, CRYAB, ZNF493, C12orf42,
EXT2, ZNF77, MAP4K1, FBXO48, RRP9, ITM2C, KLF16, SLC35A5, C22orf39, MRPL47, ZSCAN2, ZNF727, NARF, MYBPHL, MAPRE1, RRAGA, SH3KBP1, F3, ITSN2, TSGA10, C3, STAB1, DPP4, BCAR1, SLC35E3,
NOPCHAP1, GRN, CERK, NSUN3, EIF5, G3BP1, SLC36A4, KAT2A, TSPAN14, BPGM, OAS1, LRRC71, DCLRE1B, ZNF256, UBA2, RNF185, SP140L, MEF2A, HENMT1, ARMCX1, COX15, PSMD5, PAN3, CLSPN, STRIP2,
TP53RK, ANKRD34C, BUB3, POLR1C, NCAPH, KCNA1, NUFIP1, BHLHA15, TOR2A, DBNDD1, KIF18A, MAGOHB, FAM219A, MCM3AP, RBM23, SIRT1, RGS12, SLC66A1LP, GALM, NUP58, DYRK1B, AP1AR, ZNF865, PLEKHH1, STX16,
STPG2, CEACAM7, ZSWIM8, RABGAP1L, COX19, FZR1, TBL2, ERVK3-1, TMTC4, PSAP, SRPK1, ATN1, BNIP1, ATP5IF1, TLE3, KIF5C, SPTBN4, NFXL1, USP9X, CHGB, RBM26, PRR11, PLA2G4C, CEP15, SMC3,
PGS1, CMTR1, PARD6B, TPX2, SPA17, CENPN, AOC2, LAGE3, PLEKHB2, CDKL5, TDP2, DCUN1D4, TMEM183A, HIBADH, RNGTT, SPECC1, RANBP3L, USP43, HPX, CDC25C, ARL4D, EEF1G, HCAR1, CLSTN2, CDK20,
SMIM18, PLEKHG4, UBE2D4, CHD1, MAP2K3, MLF1, COL25A1, CRIP3, PDE6C, NUP62CL, ESD, AVPI1, THAP9, MRPL2, PLGRKT, SLTM, NCOA5, UQCRH, SEC22B, SF3B1, RPL10A, ZNF16, CREB1, GOLGA5, AMDHD2,
VAMP2, SEMA4A, TRIB3, TYMP, H2AX, SPAG7, EXTL2, SCHIP1, CHP1, ACVR2B, NOP58, FAM174A, ZNF787, ERP44, SLC35A4, USH2A, RBKS, TRAF2, ACOX3, HOXD12, PRICKLE1, BIRC5, AFF4, ARFIP2, KEAP1,
SCP2, VEZT, UBE2D3, GAST, FRMD5, AP1G2, BCS1L, PNO1, LRRC61, ARK2N, SCN5A, LUC7L3, PIP5K1C, KIAA1614, PARVG, FFAR1, AAMP, KBTBD2, TEX30, CEP85, HDAC4, L3MBTL4, LMAN2, PSMB1, NCKAP5,
QRSL1, ZNHIT2, AZGP1, REXO5, ZFP90, TNIP1, LRRC37B, RIMBP2, TRAV40, ZCWPW1, TSPAN12, CDC14B, IRF2BPL, BIVM, ZKSCAN5, RHOBTB2, SKIC8, TSPAN13, PDXK, CDC42EP4, BAX, SLC35C1, TPI1, ZBTB40, ARMCX6,
CREBRF, SSTR5, TMEM132A, TTPA, AVEN, CCDC12, PPIC, NEDD1, DONSON, EHD4, TMEM45A, STX7, LURAP1, RPL9, GTPBP6, CFAP52, YJEFN3, GPKOW, CXCL8, NPAT, UHRF2, INTS2, PRKD3, ZNF283, TXNDC16,
DNAAF9, PPAN, NCOR2, PDIA5, ADORA2A, FAM220A, ZNF880, MRPL18, SNX17, OR13G1, GRK4, MAP3K13, SURF6, ZNF692, NFE2L3, CNOT7, PPP1R3D, LIN9, USP34, KAT6A, NAXD, DSCAML1, SETDB2, ARHGEF18, TRAPPC5,
VMA21, NDRG3, TNNI3K, MYH7, COA1, ACTL6B, GTF3C5, DCDC2, HSPA5, FAM3C, MOGAT1, SMAD7, ZFHX4, CFAP58, EXOC4, GPR39, ZNF333, DKK1, RAPGEF2, RNF41, SV2A, SLC18B1, UBE2Q1, LDAF1, MYBL1,
GOSR2, SETD3, ZCCHC10, TNFRSF21, LEPROTL1, DGKZ, CDCP1, SLC38A6, ECE1, RAB40C, TSPAN32, NSMAF, MYO5A, CDC42BPB, FASTKD2, TPP2, UBALD2, PPM1H, MCUR1, E2F6, SNPH, APP, TMUB2, INPP4B, KDM1A,
S100A2, PPP1CB, MPV17L2, ATXN7L3, SELENBP1, BMAL1, UNC13B, SAMD4B, PGCKA1, BDH2, D2HGDH, WDR47, METAP1, CD83, TSC2, NEURL3, CSTF2T, RNF34, SLC25A4, ZNF626, C1orf159, UFL1, ZNF75A, ZNF281, HHATL,
SFXN4, CSRNP2, RASGEF1B, PRR14L, TCTA, SLC25A32, SYNGR4, CAMKK2, SMIM39, TPBG, CDK2AP1, REXO2, PPP6R2, VPS13C, TMEM244, BAG2, RAB39A, SCYL3, C8orf44, PRR13, UAP1L1, FOXJ1, SLC61A1, NAA35, L3MBTL1,
ACVR1, SLC25A40, VPS9D1, SNCB, TTC39B, ITIH4, ARHGEF4, TAOK2, CS, FAM181B, FIG4, LRRC58, BICD1, GPR37L1, FEN1, CALCB, C6orf58, TMEM167B, ARPC1A, STYX, ITSN1, HECTD4, C1orf74, TFCP2, HILPDA,
KIF11, CDC34, CLUL1, GLIPR1L2, SPATA1, C15orf61, MRTO4, ALDH7A1, RRS1, SLC26A6, WWC3, PANK2, FAM234B, NPC1L1, CNTD1, SARAF, PKIA, MIER2, SOBP, GBA2, TSPYL1, PEX5, CACNA1S, CCNG2, MYH9,
RGS20, RAB3D, GALK2, MAU2, ABCC4, PPP1CA, LYSMD1, TEDC2, TMEM182, FGF8, PHF5A, ZNF367, GAREM1, ZNF525, TIPRL, TMEM59, KPNA2, PSMD8, ZNF260, CEP126, RPS19, VCF1, ACTR1B, NUCKS1, MED19,
SMC2, NAXE, LUZP2, DNAJB2, TRAPPC6A, FLVCR2, PDSS2, FANCI, AKAP8, GPR158, CFDP1, TRIM61, MTA1, PIK3AP1, HSD17B4, USP4, METTL3, TENT5B, C16orf96, GPATCH4, CFAP418, MKRN2, GNG4, LSM5, HAL,
AMD1, ZFP28, APOL2, TRERF1, SAXO6, IER5, SMIM10L2B, RTCB, HSD17B14, ZNF84, CCDC150, RNASEK, GANAB, PIAS1, POLA1, C8orf74, ELF1, BMP1, LRTM1, DDIT3, PTK2, PITHD1, SPSB3, MYO3A, ZNF292,
RAC2, MISFA, THOC1, UBE2F-SCLY, DYNC1I1, FFAR3, RRAGC, GSPT1, MTCL3, ARSK, C8orf58, RBFOX3, NEK2, FAM120A, CELSR2, RIN2, SMIM29, CSGALNACT2, PLCB4, CDK11A, BAP18, SPESP1, POLR2M, LRATD1, PSMG2,
MEI1, DAND5, RAF1, CRAT, FOXO1, EFNB2, BCL7B, ASPM, LGALS8, EID2B, SHB, ZNF44, MSMO1, TMEM126B, LDAH, PTDSS1, SERTM2, ITCH, LIMD1, SCGB2A2, IFFO2, MCL1, WIPI2, PCGF3, RHEBL1,
HPS3, SMKR1, DCUN1D3, ZNF384, BRICD5, IFT22, M6PR, RAG1, ATP7B, MCM10, VOPP1, KIF3B, TRIT1, ZNF639, SPRY2, NEMP2, KLHL5, CEP162, IKBKB, DRD2, EIF4B, CHIC2, OSER1, GLRX, CYCS,
MBD3, PUS7L, ATF7IP, GABPB2, APLF, H2AC6, JUP, DNAH5, NCAPG, PLIN1, GNAS, MEI4, RGMB, SCFD2, PRDM4, GNB2, TSPAN5, ABCA3, HNRNPA1, KAZALD1, TRAF1, NHEJ1, LRRC66, REV3L, PCDH10,
HERC6, MRPL12, MED21, MRGPRF, ZBED5, TRIM41, C2CD4A, CNOT8, PHTF2, LRRIQ3, RAVER1, NYAP2, ARGLU1, DDX60L, VPS39, PSKH1, VTI1A, TAF1A, TEX26, TMEM74, UBE2V2, CRB1, CDK12, ZBTB16, MIIP,
TMEM80, BCL3, PGGT1B, MBD6, NFKBIZ, ZNF600, PPFIA1, CPNE1, CHAF1A, TSEN2, RPS28, ZMAT4, XDH, IPO7, PALMD, PIK3R2, RCOR3, B4GALT5, KRT86, CCDC157, JRKL, INPP5K, SVBP, SOCS2, FAM133A,
DMRTA1, COPG2, RIDA, RRP8, NLGN1, ZFYVE28, NUDT21, RADIL, ITGB1, PLXNA3, CCDC85C, COXFA4L2, SLF1, HPF1, PAAT, NDUFAB1, WRAP53, NAA16, GLA, CLCN5, PLCL2, SGTB, F2RL1, H2AC7, EBAG9,
ARHGAP20, RASD2, HNF4A, TYW3, PLCXD3, CMTR2, P3H1, ARL6, NUP210, TMEM184C, NDRG2, DHX36, ST8SIA4, CD2AP, ARL3, TRAV5, IRF6, POFUT4, AXIN1, TLR10, LRRTM3, ZFYVE19, THNSL1, COMMD8, EXO5,
INSL6, POM121, BET1, SWAP70, FDXR, ZC3H7A, AFG3L2, KIN, BAG4, KLHDC7A, RASAL2, AHCYL2, C16orf46, DCSTAMP, MTERF2, LZTS2, SUPT5H, C22orf42, MCM7, COX10, NRL, PIGB, TIMM9, DDN, AP3M2,
EYS, TRAPPC4, NOXA1, IFIT3, CENPP, NOL7, DYSF, DMAP1, UBTD2, BEND3, GSKIP, GFRA1, GLCE, ATP1A3, MRPS25, NR2F2, NDUFS5, ZBED8, DTX4, SAP30BP, SREBF2, INTS6L, DRAM1, CYBC1, GPATCH11,
CCDC121, FCHSD1, PRRT3, ZDHHC1, CRYBG1, RPS3A, CYP7A1, BORCS7, APOL6, CP, PDS5A, SGK1, RBM18, IGLV3-9, QRICH1, ARPC5, STX11, PLA2G12A, CCDC159, ZNF670-ZNF695, BMS1, NUDT16, RPL27A, RPIA, ZMYND15,
HEPACAM2, MAP3K8, NUTF2, TEN1, FAM133B, C9orf72, RPRM, ATF2, CALCOCO1, FAAH2, PHLDB2, MDP1, PTBP3, LONRF1, FKBP10, DRAM2, TUBA4A, CDC73, ZNF169, DNAH2, NCBP2, WDR5, PSMC4, ARMC8, CLCC1,
SLC71A1, SH3PXD2B, UNC13A, CSNK1G1, PPP5D1P, PFN3, MYBPC2, CMTM3, PRDM15, PCDH15, C2CD5, UCK2, USP13, PEA15, RAD9A, HAO1, NME3, EXOSC4, ABHD1, ZNF732, NUP35, THRAP3, PPP6C, TENT4A, MYL11,
GOLT1A, ASXL3, MAOA, SLC15A4, PCSK1, TLR3, PNISR, CDIN1, MCUB, SMPD3, PSMA6, AHCY, SLC71A2, COQ10B, CCDC43, ZFP91, HNRNPA3, TMEM230, OPHN1, PLEKHD1, ZBTB6, GCG, ZCCHC24, CYSRT1, PLS1,
ZNF48, MTFMT, DMKN, ERP29, RPL6, SMARCC2, MATCAP2, ADSL, ANKAR, ANTKMT, IRF3, CCDC107, CCDC82, CFL2, ING5, MITF, NCKAP1, MTRNR2L1, IPO4, IL13RA1, PER1, RIBC2, COXFA4L3, BCL2L2, ATP5F1A,
ATXN1, GJC3, ARL5B, ZNF649, CLASP2, CPT1C, ZNF302, ATP2A3, EIF2A, POLR1B, SDHA, LYST, FAM199X, RSPH9, SLC35G2, SNAI1, MSTO1, GIMAP2, SLC39A14, BRINP1, TMEM106C, FASTKD5, ATP8A1, NR2C2AP, ELK1,
ELP3, HSD17B12, KCNH1, VCPIP1, NDFIP1, MGST3, NUDT9, PTCH1, DENND5A, NIPSNAP1, DHX37, AHCTF1, PSME3IP1, ELAVL2, USP15, RNASE11, ILK, L3MBTL2, PTPRH, NUBP2, CFAP91, PNRC2, SLC22A17, NTN4, TDG,
PSMD12, RC3H1, ARL13B, PDLIM3, SUGT1, ARHGDIA, KARS1, OXA1L, POFUT2, TMEM256-PLSCR3, CDC42BPA, PPDPF, UXT, ATP6V1E1, GCSAM, SH3GL3, TWF1, RELA, ZC3H6, INHBE, PRRT4, ERAL1, IL17RC, MPC1, FAM117B,
IFTAP, KMT2D, ZNF496, CCSER1, API5, TMEM109, SCAMP5, SIRAL1, NDUFB8, CDON, OGG1, NUDT2, ST8SIA5, TMEM143, SRSF6, NIF3L1, HLCS, RPL27, SHLD3, STK38, CPLANE2, OXGR1, STMND1, SLC13A5, ZNF566,
TTC12, RSL1D1, CRB2, MAGOH, PDE7B, GPX7, SMARCA5, CD8A, PDE3B, HSPD1, DTX3, ZFP41, C17orf107, CBLC, NUSAP1, RPS10-NUDT3, SHMT1, ATP6AP1, CCDC32, AKR1B15, POLB, GFPT1, CES3, ZNF609, CTNNB1,
TUBB3, GNL3L, IL6ST, CNOT2, MTHFD2, EIF2B4, CFAP206, PIGT, TSPAN2, CCDC90B, FRAS1, ZNF226, HEATR5A, APEX1, RABIF, TRPM4, CRY1, ZFP62, SGSH, ZNF436, EEF2KMT, GNB5, C6orf118, TTC32, PRSS48,
SSC5D, BOLA3, CADM4, CCT4, KLF2, SNX7, YKT6, UBE2L6, MAMDC4, CEBPZ, TRIM21
